myosin V binding
Aspergillus nidulans FGSC A4, Gene Ontology annotations

Binding to a class V myosin; myosin V is a dimeric molecule involved in intracellular transport.

Identifier: GO:0031489
Parent terms: is a myosin binding
Aspect: molecular function
Evidence codes: IEA electronic annotation

Genes annotated directly (1):
- ANIA_00836 (D-arabinono-1,4-lactone oxidase): enables, IEA
